Organism: Caenorhabditis elegans
Source: WormEnrichr library GO Molecular Function GeneRIF Predicted zscore
Set type: genes predicted for the term from their co-expression with genes already linked to it

Genes (200):
npp-14, tag-307, F14D2.8, polq-1, xpf-1, T16G12.6, sep-1, vps-8, glp-1, R119.1, tpp-2, F52C6.3, W06A11.4, nefr-1, npp-6, bath-11, C30G12.6, nos-1, Y57A10A.7, mre-11, drp-1, puf-8, fbxa-217, ztf-20, fbxa-122,
fbxa-95, Y57A10A.1, zyg-9, Y110A7A.9, pid-5, Y43E12A.3, pgap-1, ints-7, rmh-1, Y48G1BL.5, zim-3, fbxa-198, klc-1, parn-1, gly-14, slfl-4, C28A5.1, coh-3, lex-1, fbxa-107, K06B9.4, duo-3, mtr-4, hira-1, npp-21,
mip-1, C17G10.1, clk-2, citk-2, him-17, F55A3.7, H04D03.2, Y102A5C.35, bath-15, M116.5, fbxa-203, F25G6.9, snpc-4, M162.9, coh-4, pid-4, fbxa-212, cua-1, heri-1, gro-1, set-5, pole-1, mus-101, pold-1, msh-6,
fbxa-206, R06C7.2, C27F2.7, duo-1, B0250.7, prg-1, pgl-2, Y57A10A.2, tbcd-1, rpc-1, ythc-2, fbxa-129, bath-14, nyn-1, msh-2, nmy-2, met-2, ddb-1, him-1, ints-2, parg-1, hrpk-2, C08F8.3, fbxa-197, bath-34,
aap-1, ZK973.1, bath-2, mct-5, bath-21, R11D1.1, F54D10.4, F46B6.5, btb-20, R05D3.12, dars-2, dna-2, K11H3.4, C18H2.2, msh-5, smgl-2, rrf-3, rpap-2, B0001.2, npp-15, smc-4, wago-1, smc-6, smc-5, btf-1,
tim-1, fbxc-43, rad-50, cku-70, K05C4.4, rga-3, C13G5.2, ima-1, F55A11.4, herd-1, C16C8.21, slfl-3, rod-1, hpo-40, klp-19, Y102A5C.5, pgs-1, F52C6.4, C16A11.3, bath-22, apc-1, sir-2.4, sun-1, bath-12, wrn-1,
K09D9.12, F26G1.1, fbxa-193, F59H6.2, gld-3, lotr-1, aspm-1, C16C8.16, Y53C10A.1, morc-1, rtel-1, memi-1, K12D12.5, catp-6, Y37H2A.7, mip-2, elpc-1, cep-1, bath-19, fbxa-121, czw-1, bath-1, bath-7, fbxa-207, spd-5,
Y71H2B.11, ddx-19, T14B4.1, C16A11.4, htp-3, mut-14, set-24, atl-1, got-2.1, wee-1.3, npp-10, lrg-1, smg-3, glh-3, Y37H2A.18, scc-1, C09D4.4, dom-3, T26A5.2, ego-1, mut-7, Y57A10A.4, set-28, C16A11.5, bltp-2

Set: nuclease activity (GO:0004518)
